# dsx (doublesex)

Organism: Drosophila melanogaster
Source: TFLink, small-scale evidence

Targets (4):
- bab1 (bric a brac 1): DNase I footprinting,electrophoretic mobility shift assay [REDfly]; PMID 24009528, 18724934, 20965965
- Fmo-2 (Flavin-containing monooxygenase 2): electrophoretic mobility shift assay [REDfly]; PMID 20965965, 25675536; electrophoretic mobility shift assay [REDfly]; PMID 20965965, 25675536
- Fad2 (Fad2): electrophoretic mobility shift assay [REDfly]; PMID 20965965, 19652700; electrophoretic mobility shift assay [REDfly]; PMID 20965965, 19652700
- grim (grim): electrophoretic mobility shift assay [REDfly]; PMID 20965965, 31371379
